GO term: sphingomyelin metabolic process
Species: Xenopus tropicalis
Database: Gene Ontology annotations
Description: The chemical reactions and pathways involving sphingomyelin, N-acyl-4-sphingenyl-1-O-phosphorylcholine, any of a class of phospholipids in which the amino group of sphingosine is in amide linkage with one of several fatty acids, while the terminal hydroxyl group of sphingosine is esterified to phosphorylcholine.
Identifier: GO:0006684
Synonyms: sphingomyelin metabolism
Parent terms: is a phospholipid metabolic process; is a sphingolipid metabolic process
Child terms with annotated genes: sphingomyelin catabolic process (4); sphingomyelin biosynthetic process (2)
Aspect: biological process
Evidence codes: IBA biological aspect of ancestor

Genes annotated directly (2):
- smpd3 (sphingomyelin phosphodiesterase 3): involved in, IBA
- smpd5l (sphingomyelin phosphodiesterase 5-like): involved in, IBA

Further genes annotated to more specific terms (6):
- sgms1 (sphingomyelin synthase 1)
- sgms2 (sphingomyelin synthase 2)
- smpd1 (sphingomyelin phosphodiesterase 1)
- smpd4 (sphingomyelin phosphodiesterase 4)
- smpdl3a (sphingomyelin phosphodiesterase acid-like 3A)
- smpdl3b (sphingomyelin phosphodiesterase acid-like 3B)
